# histone deacetylase complex

Organism: Candida albicans SC5314
Source: Gene Ontology annotations
Aspect: cellular component
Evidence codes: IBA biological aspect of ancestor

A protein complex that possesses histone deacetylase activity.

Genes annotated directly (2):
- CAALFM_C503560WA (uncharacterized protein): part of, IBA
- HDA1 (histone deacetylase): part of, IBA

Further genes annotated to more specific terms (31):
CAALFM_C110330CA EAF3 PHO23 CAALFM_C204130WA SET3 CAALFM_C502620CA CAALFM_C603290WA RVB1 CAALFM_C401130CA RPD31 CAALFM_C603950CA SWR1 YAF9 HTA3 CAALFM_C303150WA SWC4 RVB2 HOS2 CAALFM_CR06780WA CAALFM_C204780WA UME1 CAALFM_C702110WA CAALFM_C601850WA RPD3 SIN3
HOS1 CAALFM_C205510CA CAALFM_C401780CA HAT2 CAALFM_C601220CA CAALFM_C209880CA

Identifier: GO:0000118
Synonyms: HDAC complex
Parent terms: is a nuclear protein-containing complex; is a catalytic complex; part of nucleoplasm
Child terms with annotated genes: Swr1 complex (11); NuRD complex (1); Set3 complex (3); Rpd3L-Expanded complex (11); Sin3-type complex (12)
